# HUS1

Organism: Homo sapiens
Source: Enrichr library BioPlex 2017
Set type: proteins that physically interact with the named protein or belong to its complex
Resource: http://bioplex.hms.harvard.edu/

Genes (13):
ARPC5, CD70, CD79B, LAMP3, PDGFRB, PLAUR, RAD1, RAD17, RAD9A, SCN2B, SLAMF7, VSIG1, ZBTB14
